# abnormal spiral modiolar artery morphology

Organism: Mus musculus
Source: Mouse Genome Informatics, Mammalian Phenotype annotations of single-gene genotypes

any structural anomaly of the artery which parallels the spiral ganglion in the root of the spiral lamina of the modiolus, serving the ganglion and the cochlear duct and its contents

Genes whose perturbation gives this phenotype (1):
- Apoe (apolipoprotein E): Apoe<tm1Unc>/Apoe<tm1Unc> PMID:16051453

Identifier: MP:0004629
Parent terms: is a abnormal systemic artery morphology
Child terms with annotated genes: spiral modiolar artery stenosis (1)
